GO term: D-aspartate transmembrane transporter activity
Species: Canis lupus familiaris
Database: Gene Ontology annotations
Description: Enables the transfer of D-aspartate from one side of a membrane to the other.
Identifier: GO:0140010
Parent terms: is a C4-dicarboxylate transmembrane transporter activity; is a D-amino acid transmembrane transporter activity
Aspect: molecular function
Evidence codes: IEA electronic annotation

Genes annotated directly (1):
- SLC1A1 (solute carrier family 1 member 1): enables, IEA
